microRNA set: semicircular canal morphogenesis
Species: Homo sapiens
Database: miEAA, miRPathDB GO Biological process mature

microRNAs (1):
hsa-miR-203a-3p
